Disease: spinocerebellar ataxia 6
Species: Mus musculus
Database: Alliance of Genome Resources disease annotations
Description: An autosomal dominant cerebellar ataxia that is characterized by progressive ataxia, has material basis in mutation in the CACNA1A gene.
Identifier: DOID:0050956
Synonyms: SCA6; spinocerebellar ataxia type 6
Parent terms: is a autosomal dominant cerebellar ataxia
Evidence codes: IEA electronic annotation; TAS traceable author statement

Associated genes (1):
- Cacna1a (calcium channel, voltage-dependent, P/Q type, alpha 1A subunit): implicated, TAS (Cacna1a<smrl>) PMID:25917818; TAS (Cacna1a<tm3Hzo>) PMID:26730403 | implicated via orthology, IEA based on CACNA1A (Hsa)
